# histone-dependent DNA binding

Organism: Homo sapiens
Source: Gene Ontology annotations
Aspect: molecular function
Evidence codes: IDA direct assay; TAS traceable author statement

DNA-binding activity that is dependent on binding to a histone.

Genes annotated directly (1):
- MAPT (microtubule associated protein tau): enables, TAS PMID:28386764

Complexes and other annotated entities (1):
- RSF complex: enables, IDA PMID:11691835

Identifier: GO:0099077
Parent terms: is a DNA binding
